Endogenic cell, Adipose tissue
Mus musculus, CellMarker 2.0

Papers: A stromal cell population that inhibits adipogenesis in mammalian fat depots. Nature 2018 (PMID 29925944)
Tissue: Adipose tissue
Condition: normal

Marker genes (6):
- Cdh5 (cadherin 5): experiment (PMID 29925944)
- Mcam (melanoma cell adhesion molecule): experiment (PMID 29925944)
- Pecam1 (platelet/endothelial cell adhesion molecule 1): experiment (PMID 29925944)
- Thbd (thrombomodulin): experiment (PMID 29925944)
- Vcam1 (vascular cell adhesion molecule 1): experiment (PMID 29925944)
- Vwf (Von Willebrand factor): experiment (PMID 29925944)
